# immunodeficiency 101

Organism: Rattus norvegicus
Source: Rat Genome Database disease ontology annotations
Evidence codes: ISO sequence orthology

A primary immunodeficiency disease that is characterized by reactivation of varicella zoster virus (VZV) infection in adulthood after primary childhood infection with VZV and that has material basis in heterozygous mutation in the POLR3F gene on chromosome 20p11.

Genes annotated directly (1):
- Polr3f (RNA polymerase III subunit F): ISO from OMIM; ISO from ClinVar PMID:25741868

Identifier: DOID:0061071
Synonyms: IMD101; immunodeficiency 101 varicella zoster virus-specific
Parent terms: is a autosomal dominant disease; is a primary immunodeficiency disease
